Organism: Homo sapiens
Source: GTRD 20.06 (part 3 of 9)
Method: at least one ChIP-seq meta-cluster of the factor in the promoter, -1000 to +100 bp from the transcription start site

Bound genes, continued:
C19orf47, AC002128.2, TPGS2, LINC00365, BMPER, TTL, XAB2, FUT1, AC005779.2, AC008761.1, MED25, AC015712.4, SNX6, LINC02882, NUDT9, SMAD3-AS1, MAFG, ENSG00000269945, SELENOS, ENSG00000255390, MOB1B, TXNDC2, MAP3K19, SCIMP, WDR35,
MIR3667HG, ACSM1, STATH, ALKBH7, LOC124901189, MPP2, ENSG00000258813, AQP9, ENSG00000224856, SNHG11, HILPDA, ZNF589, ENSG00000231265, MIR4531, MMP1, PRKAB1-AS1, AF127936.1, AL445309.1, PDIK1L, NHEJ1, ENSG00000144455, MIR571, ANKLE1, SH3RF2, PAPSS1,
ST8SIA6-AS1, LZTS3, AC091179.1, SLC4A11, IFIH1, RBAK-RBAKDN, NUMBL, ENSG00000235888, ENOX2, PCDHA7, KLF1, SYNC, AC022916.1, NMT2, MIR4288, AC098934.4, TUBB2B, TPD52, AC134043.2, LRRN1, RN7SL744P, SUGT1P4-STRA6LP, REPS1, DPRXP2, AC114401.1,
ZC3H11A, TCF7, RPL27P11, LINC02099, MLYCD, CCDC146, ZEB1-AS1, TYW1B, TNFSF8, BPHL, FNDC1-AS1, IQCN, ZNF280C, RPL5P16, POLE4P1, PPP6R3, AC090826.2, STC2, HMG20A, RPL26P35, LOC124905594, C6orf52, SERPINA6, ENSG00000273345, AC025280.2,
RNU6-382P, LINC02610, ENSG00000225746, PRDM15, AC022306.2, STK11, RPL10AP4, ACP3, ZNF318, CA1, AMZ2, DAB1, ENSG00000272383, CCL20, SULT1C4, HDAC5, ENSG00000277444, ENSG00000260430, GARS1, ENSG00000235371, FOXN3-AS1, ENSG00000260774, TRAM2, RN7SL870P, AP1G1,
UCK2, GAPT, ASB2, HSD17B7, GDI2, RPL19P14, CARMIL1, JMJD7-PLA2G4B, SEPTIN3, ACSF2, AL121768.1, FCF1P4, AC246680.1, ENSG00000271711, RNA5SP461, ENSG00000278077, KIF17, TCF12, RBMS3, ANAPC13, TRIM44, CDC37, CCR1, CD1D, PCK1,
P4HA2-AS1, CENPK, RPLP1, ENSG00000203321, MAL2, RAI1, BRCC3, EVI2B, MTCH1, NAA20, ENSG00000261348, AP001496.1, AC103876.1, RBM15-AS1, LOC124904917, ENOSF1, AC022182.1, ZNF485, KIF23, PRKRA, CSF2RB, LRRC8D, IGLV3-32, IL32, AKIRIN1,
RNA5SP245, ACOT8, ZNG1A, SPATA41, ENSG00000257052, MFNG, OTUD6B, LINC02044, MS4A2, PLS1, LOC112268431, VAMP5, SNRNP70, LINC02590, SALL1, LINC00222, ERAL1, ZNF512, MRPL45, LOC105370047, WAPL-DT, C1QL4, CDC42SE1, YWHAEP7, ENSG00000261427,
KRT8P32, LOC124903567, AC110769.1, SPCS2, MED18, RNA5SP448, RPS27P30, CASP1, ENSG00000258653, IL7R, SLC2A3, ENSG00000214189, AL445685.1, ATRX, CASKIN2, MRPL38, ENSG00000251685, GORAB, ENSG00000225336, ENSG00000277831, SLC25A30, IKBKB, EMD, DAAM1, SLC25A15,
HVCN1, AARS2, BNIP3P46, HAT1, ENSG00000230647, ENSG00000233929, ENSG00000230067, WARS2, CA5A, RNU11, SERPINF2, COQ7, ENSG00000279833, ENSG00000279982, LYNX1, SMURF1, RNU6-529P, ENSG00000267712, AC107980.1, LYZ, ENSG00000179997, PFN4, CTF1, GART, RNF216-IT1,
LINC02476, ENSG00000233081, TMEM219, ODAM, RPL15P11, ECI2, CD109, CFAP298, CTNNA2, THAP11, ENSG00000256159, LIMS1, EFNA3, ENSG00000271779, PDE1B, LMBRD2, NR0B2, FOXL2NB, AL512625.2, FMR1, CAGE1, DDX11L5, DHRS4L2, OR10AA1P, RMND5A,
DLG1, NPL, ENSG00000233695, FAM91A1, BCL7B, AL158211.1, AC007250.1, OR2AT1P, AC008875.1, TXNL1, OTUD4, SAMD10, CTPS2, NRG1, ENSG00000272969, EMX2OS, ENSG00000213160, KHDC1, CCNP, SNORA24, LCE2D, ART5, CPXM1, HIGD2AP1, LRCH3,
SMPD4P2, CCDC33-AS1, LINC00856, LINC00374, CCNJ, ENSG00000267500, PPP6R1, ENSG00000267532, Z82214.1, MPO, ENSG00000251604, SNORA11F, USB1, ENSG00000238123, MIR5093, ENSG00000249249, P4HB, SLC38A4, ENSG00000236318, MSH2, ISCU, AC018521.2, CD180, RN7SL708P, LOC101927143,
LEMD3, ERICH6, ENSG00000256591, FCHSD2, ZNF354B, PNMA1, LINC01353, RFNG, DOC2A, ENSG00000268669, DEGS1, ENSG00000227398, ENSG00000272662, LOC124900442, CREM, MTARC1, ARHGAP26, RN7SL643P, NKX6-1, SCN5A, SELL, ENSG00000181227, RNA5SP265, KCNK7, DOCK2,
TAPT1-AS1, POPDC3, DGKG, EPN2, NFYB, ENSG00000249334, ENSG00000267552, ENSG00000237073, MIR933, CFL1, RNF217, HLA-C, ENSG00000246323, PLEKHO2, DCAF15, RCHY1, EEF1A1P42, CNPY2, ZSCAN2, NDUFB11, SNORA80D, SPATC1L, IGHV3-11, EXOC8, TUBBP1,
AC010632.1, RNU4ATAC, CDC42BPB, ARAP2-AS1, ENSG00000254314, TOX3, CRYGGP, LTO1, MIR193A, PLPP3, AC007036.1, RPL9P32, PPP2R2B, AC005342.2, LINC01020, PARS2, TEX9, PSME3, KRT8P12, AL023581.1, TRG-AS1, BPTF, TNFRSF19, COL20A1, ZNF316,
UBA6, SULT1C2P2, HLA-DRB5, AC007496.1, DPH3, MIR4437, PJA1, TAF1A, AC009531.1, SPART, TMEM179B, APOLD1, ZDHHC4, CCZ1, KRABD3, ENSG00000272639, OXLD1, RWDD4, PHF1, MRPS7, AC073842.2, GPX2, ENSG00000273049, KMT2C, ENSG00000257097,
AC009166.1, ENSG00000224505, GLIPR1, MIR583HG, APOBEC3B, MIR1255A, PPIL3, TVP23CP3, AC005618.1, C9orf85, TIMMDC1, HDAC3, CCT7, TXNL4B, ENSG00000231855, ENSG00000244153, DECR2, SPG11, CCNG1, RPS19BP1, MAPK1, DRG2, OR6C75, AL139383.1, CHST8,
AXIN2, AL162258.2, CD63-AS1, ENSG00000238287, PCGF6, ENSG00000253819, LCE6A, VCPKMT, CORO2B, PRKCA, EPHA1-AS1, MCRS1, STON1-GTF2A1L, COMMD8, ENSG00000253390, ENSG00000226652, EIF2B2, ILRUN, MYLK2, CCDC169-SOHLH2, AL138831.1, WIPF2, FKBP3, ENSG00000239351, RN7SL75P,
ENSG00000279976, HSPB1, SLC4A8, SNX30, DUOX1, JMJD4, SCFD2, ENSG00000276576, AP001625.1, ZNF281, CHD3, UXT-AS1, FASTKD2, ENSG00000227834, CCPG1, ENSG00000270699, SRI, ENSG00000230879, ENSG00000249755, TMEM221, NFYC, ZNF407, AC078962.3, ENSG00000228657, PMF1-BGLAP,
MADD-AS1, RNA5SP478, CYP2AC1P, ENSG00000186301, PKN1, LINC01569, SPPL2A, AGMAT, RLIMP1, HRG, TPT1, ENSG00000249572, ENSG00000226944, ENSG00000281527, TIMM21, OSGEP, TM4SF1-AS1, FBXW8, HIBADH, BAX, FOXJ1, SMDT1, NFATC2IP, RNU6ATAC32P, LINC01888,
MIR5694, NPEPPSP1, Z98752.1, FAM219A, NCF2, CDC16, POU6F2, MARCHF6-DT, GNPAT, COQ9, PHAX, ADGRG3, LOC359819, MAP3K4, RIC8A, PEX14, DNAJB7, SRP68, RPL26P10, RNU2-6P, IL1R1, AF129075.2, GINM1, RNU6-1274P, GK5,
FAM107A, LURAP1L, SNORD11, RPL21, ENSG00000227959, CHAD, GCSH, RAB28, TGILR, PDE4C, SNORA4, Y_RNA, ENSG00000229805, ENSG00000275785, SCD5, PTGR2, MXD1, ZNF7, SLC9C2, ENSG00000279253, CACTIN-AS1, ENSG00000240804, CXADR, COL25A1, ODC1,
NPHP3-AS1, CDC6, AIFM1, SUMO3, LOC105372295, ENSG00000222024, AC254629.1, ENSG00000272853, LINC02108, PALM3, RXFP1, ZNF273, HEMK1, DSE, ENSG00000277460, PPP2CB, AC005383.1, ENSG00000227586, ENSG00000237617, MYCBP2-AS1, LINC01262, ADAM12, DNAJB9, SFMBT2, ENSG00000279964,
SYT14, MIR22HG, RNF157-AS1, PBX1-AS1, AL139246.4, ENSG00000257507, COMMD5P1, ENSG00000256282, AGO3, AL596223.2, LINC02363, CA12, ENSG00000256720, ELP2, AC109462.1, PPP6C, PHF23, ENSG00000251111, PRDM10, HDAC7, FUT3, CCNJL, AL592402.1, ENPP3, STK36,
Z69733.1, THRAP3, CPQ, STYX, LINC00592, KIAA2013P1, GNA12, SEC61A2, MIR486-1, AC002551.1, EXTL1, IL36A, PELI2, SLIRP-OT1, RNF11, AL671710.1, ZNF816, HBZP1, RNU1-34P, RPL7L1P16, GAB2, RNF187, HERC4, ZBTB45, MAPK4,
CPM, RPS8P8, TBC1D9-AS1, CLPB, SNORA77, RPL22P19, ARHGEF25, ENSG00000257155, ENSG00000267142, H2AC20, TRPM3, SLC5A3, OR2A25, GALK2, CHAF1A, SLC8B1, CDH22, TRIAP1, ENSG00000179082, AC087284.1, RNU1-1, DHX16, LINC02898, AC105105.1, WDR19,
XRN1, SLC44A2, AC002511.1, ELK4, NDUFS3, SPNS1, CYP2C23P, IFIT2, RPL35AP17, ENSG00000196242, UBL7-DT, ECH1, ENSG00000248538, LOC107986375, ENSG00000258648, AC023421.1, PSMA1, MAPKBP1, RPL34P29, MCOLN2, CADM2, SSNA1, ACER1, SPON2, AC021594.2,
RNA5SP131, MIR4672, KCTD21, CHRNA6, LOC100419046, FOXB1, AADAC, MIPOL1, ENSG00000227925, ENSG00000254027, AC010768.2, ENSG00000279166, H3C1, ENSG00000236278, TLR3, GNAO1, ENSG00000206417, COX6A1, ENSG00000251778, SIMC1, RPSAP23, PLOD2, FBXO10, NEPRO-AS1, UBXN2A,
AC090607.5, AC002091.1, ENSG00000218069, HYAL2, PRKAA1, MT-ND4, ENSG00000261242, ENSG00000261514, OTUB1, OGFRL1, ZNF518B, CTNNB1, PSD, GOT1-DT, ENSG00000253980, ZNF33A, ENSG00000279690, ENSG00000274520, RN7SKP14, PRKAR1A, ENSG00000229776, MPV17L, MID1, SLC66A2, ENSG00000226040,
AC022098.2, PDE7A, ARK2N, RARB, ZCCHC3, INTU, MIR3193, ENSG00000198923, NT5C3A, ENSG00000275161, ENSG00000260443, CTDSP2, TSR2, AC233280.1, RN7SKP94, HPR, RPL7AP6, SIRPB1, RPS10P6, TFIP11-DT, MEGF8, CLRN3, LINC02288, CRTC3, MANBA,
WEE2-AS1, KPTN, SLC35E4, MRTFA, ENSG00000226435, ACRBP, LOC102724023, CAPN10, TP53TG1, TTC19, AL583839.1, HTT-AS, LINC01833, ZNF610, RFT1, ITPKC, IL33R, YAF2, AL359258.2, LCIIAR, CWC15, CEACAM21, AC005256.1, SEL1L2, AL139230.1,
OR10X1, DUSP23, ENSG00000176700, ZNF575, SHANK1, RIOX2, PPP1R14B-AS1, AL592494.2, CXCL14, SCAF4, LOC105377858, YWHAEP2, RNF183, ENSG00000234663, ATP5PF, IRF2BPL, LOC112267969, CYP26A1, NT5E, ENSG00000218499, TMEM39B, LEPR, CTB-30L5.1, MOSPD1, MIR3180-5,
TOX, ENSG00000267618, ITGB7, RPL30P12, ENSG00000218582, RNU6-254P, STAP2, MYL5, ANKRD26, ENSG00000267121, ENSG00000279719, LDC1P, CDC42P1, SGMS1, AC024075.1, TRPC6P7, RGS6, AP001972.2, HSPB9, RUFY4, TRBJ1-6, AC110058.1, QPRT, RIC8B, AL138831.2,
DNAAF10, LOC124904116, ZNF703, ZNF576, HDGFL2, AC026782.1, LOC124904701, ZNF227, ENSG00000242073, RPS10P3, STARD6, LINC01531, TPI1P2, PDE4DIPP6, RN7SKP44, NSG1, TJAP1, TIMM10, IL3RA, CELA2B, MOV10, CXorf38, TMEM70, NFKB1, ITGA1,
SLC60A2-DT, AL512604.3, ZNF268, TTPAL, SLC27A1, EEIG2, RPL21P76, FLG-AS1, SLC25A13, ENSG00000278630, SDAD1, ZCRB1, FOXO1, MSANTD4, CCL25, ZBED8, PTPN23-DT, KRTAP29-1, MRPS33, AC004870.2, GLRB, AC018521.6, SETD5, AC004233.1, WSB2,
TXNL1P1, KIF16B, AL390066.1, PROSER2, HMCES, ENSG00000248515, PIGH, MMP20, AC008063.2, HFE, H3P32, LRIG2, UBXN8, SNORD88C, CHAMP1, LOC100128993, HSPA5-DT, ENSG00000254816, MIR5708, CDC50A, ENSG00000242293, EEF1A2, MCF2, TYW3, PACS1,
EPHB6, ARL8BP1, TNFSF12-TNFSF13, UCHL1, CCAR1, AC084864.1, OSBPL11, SNORD107, EXOC2, ZNF805, GOLGA2, PHACTR2, RN7SL813P, ENSG00000236993, DMAP1, CIBAR2, ENSG00000228007, ENSG00000230084, LOC124900455, AL022310.1, RPS7P6, TMEM258, ENSG00000235285, RPL21P91, POLR2K,
EIF2A, KCNK12, RNU7-35P, ENSG00000248682, SLC10A7, ENSG00000250299, PPP1R16B, NUDT6, ENSG00000237259, ENSG00000218483, POLR3H, AMOTL1, ALPK3, SNORA60, RNF10, ENSG00000259717, NGRN, GYS2, AC060765.1, ACOX3, RPL19P21, COPRS, INHA, ENSG00000172974, AC005746.3,
HDAC6, FRAT2, GANAB, SP140, CDS2, ENSG00000258256, ZNF432, PLP2, VPS13B-DT, PDE6G, NDUFB1, SEMA3G, LINC01910, MAD2L1BP, C11orf91, KRT18P1, ANKRD20A8P, AC091271.1, MIR4526, IFNGR2, DCXR, ENSG00000259053, ENSG00000236347, ENSG00000279567, AL356017.1,
CINP, ZNF184, LINC02028, FIBIN, CCDC112, TSPAN12, ENSG00000224086, KREMEN1, MYBL2, ENSG00000267471, HOXB-AS3, LMNB2, LOC124904634, MOGAT3, VKORC1L1, NKPD1, HEBP1, UNC13A, ZNF334, UCHL3, LOC124902567, ENSG00000239569, KDM1A, KLHL12, SNX2,
LIMS1-AS1, ST6GAL1, EXTL3, AL353801.1, DSP, CLEC12B, B3GNT8, TP53I11, AC079584.2, CRYBB1, SLC37A4, U2AF2, HBQ1, ENSG00000250424, SMIM9, LOC124900181, AL161668.2, OLMALINC, AC092611.2, TCP11L2, TSPYL1, RABIF, LINC01553, USP53, AL627171.1,
VPS33B-DT, RN7SL605P, KCNH1, DPF1, CCDC62, IRF5, CYP20A1, RPS6KA3, MIR378D2HG, MT1HL1, TBCD, DHX40, TIMP1, NDUFB8, LINC01291, GJB2, CD24, RNU6-531P, CDIN1, ENSG00000272269, CCDC43, BTNL12P, HCAR3, SDCBP2-AS1, KIF11,
CIDEC, CAPNS1, ADGRE5, ENSG00000260669, AC002470.1, NPC2, CCDC146-AS1, AC008731.1, TRPS1, RN7SL38P, RAB23, FMO1, DHCR24, ENSG00000257767, CHD6, RNU6-972P, ZNF248, DFFB, ENSG00000237118, TAF12, YBX1, ENSG00000257433, ADAT2, GNGT1, IL1R1-AS1,
LOC101929657, PDCD1LG2, POU2F2, NEUROG3, ENSG00000279741, AC009269.5, LOC105374524, TDG, ELMOD3, LOC101929609, AP003128.1, ENSG00000246877, LINC00635, RNU6-363P, ENSG00000272933, CEP126, COL4A3, SLC38A6, AC025766.1, VEZF1, FZD5, ORMDL1, ENSG00000227160, TRADD, EGLN3,
MIR1-1HG, ENSG00000256372, LONRF1, ENSG00000248884, ENSG00000236797, MROH5, TNK2, ELP4, ZFPM2, AC129492.2, BPNT2, FTSJ3, TPH2, IQUB, APOC3, KCNMB1, PARD6G, ENSG00000267022, ENSG00000253978, KCTD17, CASP8, ARHGEF18, ABCC6, CBY1, ESD,
POMP, ENSG00000230832, RPL36AP48, CCDC25, RETREG3, ENSG00000225727, RNU6-952P, AF212831.1, ENSG00000262633, ENSG00000279089, ENSG00000257065, JAML, MIER3, TMEM182, ZNF595, AL353651.1, ENSG00000233246, PIAS1, ZFP69, NARF, DUSP6, MIR5684, SFTA1P, AC116348.1, ARL6IP4,
MIR4730, GALC, COX7BP4, AMIGO2, LMBRD1, DUSP9, AC068790.6, PIP4K2B, SLC25A12, COPG1, ENSG00000280326, RNA5SP221, GOLGA1, TRMT10A, OR2B8, GNAT3, PDS5A, SCYL1, AC113418.1, TARS2, FBRS, SUMF2, CCDC86, AC009126.1, BCKDHB,
KMT5A, IKZF4, ARPC4, CDC42EP1, TRIB3, MIR454, PDIA6, AC133552.5, FOXO4, MIR1299, CSF3R, LOC124900421, ENSG00000258215, COL19A1, CHORDC1, ASB16-AS1, DNAJC13, LINC02153, AL118556.1, LOC101927727, ANO7, SLC4A2, TCF20, ENSG00000259078, CST7,
ZNF667-AS1, ALDH1L1-AS1, AL160291.1, AC012640.3, AC099811.5, PRPS1, EID1, ENSG00000270718, ENSG00000148362, PANK1-AS1, ENSG00000237301, SMIM10L1, ENSG00000227413, LRRC36, NVL, RPL21P28, ENSG00000245281, EBNA1BP2, AL121790.2, SYT8, GARIN4, EMCN, GGA3, MCPH1, SLC39A12-AS1,
MRPL50, AL645608.8, RNU6-797P, ENSG00000213525, BZW1-AS1, AC007336.2, ENSG00000264714, NSMCE2, ENSG00000228242, H3P1, CASP9, MACC1-AS1, NBPF26, DAGLA, ENSG00000111850, MAGT1, WDR77, TXNDC9, AL096814.1, NNMT, ZHX1, HIF1A-AS3, GCDH, PLA2G6, PRR5L,
MIR548Z, SLC38A4-AS1, AC093083.1, C19orf25, COQ4, IGDCC4, MIR6737, FXN, LOC105371335, ENSG00000254275, EFL1, ENSG00000236341, KIF3C, AL356481.3, KAZN, CNOT6L, LRRC31, KIAA0319, ENSG00000260990, ENSG00000243584, TTC39A, TAS1R1, ENSG00000226500, RTF1, ENSG00000228918,
CLDN1, ENSG00000279396, VWDE, TAX1BP1, COMMD6, RPL7AP24, BCL6, FENDRR, MED26, ENSG00000163156, AC012653.2, AGPAT2, CDKL5, ZNF831, RN7SL555P, SNAI1, AC026367.3, ENSG00000219986, LOC124906194, AC026471.1, ZFAND1, PIGZ, JOSD2, ALOX12B, SLC12A1,
CYP46A1, CSRP2, HPS1, ZNF566, CERT1, CLDN22, COPB2, LMO3, SF1, ENSG00000244039, THRA, LARP7P1, CEACAM4, ENSG00000233664, ENSG00000279775, AC116913.1, DKK2, SERPINA3, PISD, AC137834.2, RTL5, UBA2, LMNTD2-AS1, GLIS3, OIP5-AS1,
TTBK2, NFIB-AS1, CASC8, GABARAPL3, D2HGDH, CABP1-DT, AC008264.2, AL031775.1, KIF2C, GNLY, RN7SKP258, CRKL, NANP, ZBTB8A, STK32B, AC104640.1, ERF, UBE2E2-DT, ST6GALNAC1, SLC15A4, MTDH, TMEM265, POLM, SLC34A2, ENSG00000279322,
CUBN, RIMBP2, ENSG00000259664, LOC100420114, AP001062.2, ANKRD36B, FABP5P5, ENSG00000252230, AC131956.2, SQLE, RHEBL1, RN7SKP92, ENSG00000233854, ENSG00000242444, ENSG00000240875, TMEM263-DT, ENSG00000252787, MIR153-2, AC106822.1, NDUFAF3, SPATC1, EIF3IP1, ARIH2, ENSG00000213530, CHI3L2,
SMG7-AS1, NDOR1, JUN, KLRK1, LAIR1, AC011455.1, MED31, UTRN, HELZ2, AC073530.1, PES1, NRM, FAM220A, FXYD6-AS1, CEBPZOS, SEPTIN5, DLEU7-AS1, WDR91, MSTO1, PNMA6E, SPATA2L, MIR378A, ENSG00000244255, UBASH3B, AP000766.1,
RNU6-450P, MIR6085, ENSG00000250929, RNU5A-1, ENSG00000244239, DENND4B, INTS6P1, DSC2, FUBP3, SETMAR, IMMT, PRKCD, LINC01169, AC018731.1, IKZF2, ENSG00000231547, SYNE3-AS1, PLXNB3, ADAT1, TPRN, TNPO1, NUP37, MCM3AP, RPUSD3, AC087289.2,
ADPGK-AS1, ENSG00000225981, AL034349.1, ENSG00000225421, ZNF451, AL451085.1, DGCR8, CWH43, PPIE, TIFA, RHBDD1, WSCD1, LOC124904522, AVPI1, TNFRSF6B, ZNF708, ENSG00000222397, PRSS36, PRMT2, CPNE8, BCL2L2-PABPN1, TNFRSF10B, SPEF2, ENSG00000278144, SGCB,
ADRA1A, MTCO2P32, EYA4, EIF2S2, COMMD3-BMI1, YBX2, RXRB, SRSF5, ZNF843, TFIP11, P2RX5, VPS13C, QDPR, AC010261.1, SLC39A3, EHMT1, CUL4B, ENSG00000242727, PLB1, GHITM, PAF1, HSPB6, PRDM16-DT, ALKAL2, SOX12,
KSR2, PRRG1, SIRPB3P, GAS1RR, SNX17, TMED2, ARHGEF1, SNX11, ENSG00000255533, CDH20, RRAGC-DT, KRT6A, TINF2, TSPAN3, ENSG00000229815, ANKS1B, KDM8, ENSG00000237264, ENSG00000234816, DUS3L, RASSF7, CAMLG, TMEM183A, RPL11P4, FCER1G,
MRPS30-DT, CASP7, ENSG00000197582, BBS2, AP5Z1, LOC101927708, CFAP263, FOXN3, CD3D, ARHGAP40, ENSG00000235555, ENSG00000267321, AC087362.2, VCP, MYL6B-AS1, ACD, SRSF4, ISY1-RAB43, WDFY3, LOC105376060, AL450469.1, MIR1284, IGFBP2, PKD1L2, CD40,
CELF1, NUDT19, EPS15L1, LINC02454, YWHAQ, HOXB7, ENSG00000280247, GNGT2, ENSG00000253232, PTOV1, SCGN, CYSRT1, TMBIM6, RPS23P9, PPP4R3B-DT, ZNF2, LINC01671, SKI, GRIK4, DBN1, MRPS21, RAPGEF5, ENSG00000240790, MANEA, CBLN2,
ENSG00000224358, ENSG00000269514, TBC1D3P5, HTD2, ENSG00000267395, ABT1, WDFY4, SPATA12, LINC03023, ENSG00000271114, CCDC71L, ENSG00000259641, ENSG00000277611, JARID2-AS1, GLIPR1L2, CLEC2L, TMEM127, PDCD6IPP2, C11orf65, PPP1R3D, TMEM106A, PRM3, PABIR1, PI15, BMP1,
CASC18, ENSG00000272896, SLC39A8, CCNDBP1, LOC105372988, COQ3, IPCEF1, COPS5, ENSG00000270781, RP9P, AVIL, TUBA4B, PALB2, LMAN2, ENSG00000279865, NPIPB8, PPP1CC, DKK3, BAZ1A-AS1, ORAI3, RNU6-643P, CRIP1, CPEB4, ECRG4, GNAL,
A1BG-AS1, ENSG00000218672, LRTM1, ENSG00000272822, ADAD2, ENSG00000267678, CCDC82, GOPC, ENSG00000236617, TEKT5, PMS2CL, TRIM65, CLPX, PCBP1-AS1, AC073575.1, ZNF628, ROS1, TM9SF3, RPL31P24, IFNWP19, LOC124902595, AC005540.1, ENSG00000268266, ZNF8, TMC1,
TP53RK, PCID2, COMMD10, PRDM8-AS1, ENSG00000273269, HIST1H3C, ENSG00000254111, ITSN1, SERF2, RNU6-947P, RNU6-155P, NLRP3, ENSG00000257345, AC092120.1, PIGA, LINS1, KLKB1, RNU4-62P, SYT13, AC015802.1, SAMD15, TECPR1, PGS1, Z99774.1, ENSG00000232809,
LINC00861, LINC01858, MAGOH-DT, ENSG00000254363, LINC01101, ENSG00000278050, MRPS12, AC084871.1, CBX3P2, ENSG00000235816, ZYXP1, USP4, STON2, TUBAP15, R3HDM2-DT, TLL2, CD81-AS1, DNAJC17, DTD2, CAPN3, WARS1, VAPA, AP003476.1, ENSG00000272205, MLLT10,
LOC101927588, TRIM31, AL365295.1, TMEM273, ENSG00000264031, CLCN7, ENSG00000270802, PI4K2B, CDKN2B, RHOJ, VMA21, OGFOD2, PRICKLE4, LTA4H, DHRS4L1, ENSG00000232532, ZSCAN23, ENSG00000274934, CHCHD2, ENSG00000225125, SDR39U1, ARPP19, LINC00933, EDIL3, MIR3684,
AC015726.2, LOC100507053, AC083801.2, LRWD1, B9D2, PIAS2, ENSG00000249965, AC092117.1, FAM114A2, LRRC58, ZNF501, CACNG2, ENSG00000181355, LINC01224, ASTE1, UQCC2, WDR70P1, INSR, ENSG00000257221, LOC100421673, ZMIZ2, CAPN9, SLC1A6, ENSG00000274874, ANKRD13C-DT,
AL451007.2, C5AR2, HMBS, SSBP1, CBX4, AC010761.2, ENSG00000267658, CSN1S2AP, NAV2, ENSG00000283312, ILKAP, ENSG00000256164, WDCP, MAMLD1, TMEM178A, SAA2, CAPN1-AS1, RNU6-407P, CLMP, RASIP1, RNU6-942P, NDUFA10, SMARCA5, RASGRP2, RN7SL297P,
GBA3, AP000808.1, ENSG00000230570, CTSE, RPS6KC1, SMAP1, STX3, FOXK2, PRR3, ENSG00000279910, PELI3, SPAG1, UQCC1, ENSG00000225122, UHRF2, CCDC77, STARD7, SH3TC1, AP003043.1, C6orf47, ENSG00000280073, WFDC3, SEM1, TUBGCP2, ARHGAP11A,
GYS1, PLK4, AGR3, BCS1L, ENSG00000248578, TMEM185B, AC005041.3, DMWD, POLB, GFOD1, WWOX, ADORA3, ENSG00000271741, QARS1, ENSG00000248015, HS6ST1, ENSG00000215464, SFTPC, FSTL4, AC025437.3, MIR298, ENSG00000223749, LINC02623, ENSG00000236269, AL356019.1,
AC078962.2, SRRM2-AS1, LINC00562, XPC, CXCL17, WDR6, ENSG00000258924, DEFB1, RFX2-AS1, ALDH1L1, NRCAM, MIR6892, NRARP, LYPLA2, ENSG00000215840, GRIN2B, ENSG00000283623, AL132655.3, CCL16, ZSCAN16-AS1, AC068580.1, TASOR2, KCTD7, TRPC7, AC091078.2,
TRBV13, CFAP69, AC015936.2, IGLVV-58, ENSG00000199730, ENSG00000261144, ENSG00000248461, XPO6, FRAT1, PPFIA4, LINC01954, FZR1, PLG, OGFOD1, KRT18P67, RPL27, CYB5D2, EIF4A2P4, RNU6-672P, EPDR1, CST3, SAMSN1-AS1, MED15P9, SLFN12, ORMDL3,
GSTCD, GAREM2, LINC00536, ENSG00000189089, SNHG25, GAB3, CDAN1, ATG4D, BLM, BORCS8, ZBTB20-AS4, ENSG00000242242, RN7SL326P, UAP1, MAP3K9, ENSG00000272657, SGPL1, RTL8B, CEBPG, ENSG00000283273, ZNF619, RGCC, PHLPP1, RN7SL319P, VEGFA,
SNIP1, CRY1, RNA5SP111, NAV3, ENSG00000200570, SNORD24, RNY1P6, ENSG00000223813, ACAT2, ELN-AS1, AC093484.4, EVA1A-AS, C22orf42, UGT2A2, AC096711.2, USP24, ENSG00000226856, ENSG00000230955, IL1RN, ENSG00000279791, LOC124902280, CTTNBP2, AC011352.3, EPHX3, ZNF876P,
LST1, HERC1, LOC284788, FLJ33534, ARHGAP1, DAB2IP, TSHZ3, ENSG00000235115, CMA1, STMND1, SLC5A9, C11orf86, MYORG, ZNF213-AS1, NRROS, LRRC10B, TRPM1, RASSF2, ZBED5-AS1, ENSG00000255400, LINC02259, AC020934.2, GSTA5, HACL1, IRAG1-AS1,
HECW2, AC096588.1, NUP155, POGLUT3, AP002907.1, SNORA75, RMDN3, MTHFD2P7, PER3, OSBPL8, LINC01972, YTHDF1, ZBTB37, DDX39B-AS1, ENSG00000235804, SRRM5, ITPRIPL1, EEF1G, POLR2E, ENSG00000260441, SHBG, PXMP4, ILF3-DT, KRTAP4-3, MIRLET7IHG,
COSMOC, KDM2B, AC008250.1, ANKRD36BP2, RNU5B-1, ATP8B4, FAM9CP1, MIR7974, TMEM134, ENSG00000256514, AL356753.1, MRM3, ENSG00000220347, ACAD9, PRAG1, KDM4B, SDS, GFI1, RNU6-1105P, LINC02172, CPB2, PWP1, RELA, H3C12, ERC1,
ENSG00000215447, H2BC4, ENSG00000270856, ZNF668, AC026726.1, ZNF598, INPP1, AC034213.1, PCMTD1, AC005013.1, ENSG00000227121, ENSG00000238166, LCEP1, AC003991.1, RAB33B-AS1, HOOK3, ENSG00000259709, RNU6-158P, RIOX1, ENSG00000229498, RTTN, SEPTIN9, EMC7, ABCA10, SPTSSB,
AL137009.1, SNUPN, ENSG00000268744, CFAP210, ENSG00000262810, NSUN5, OPRL1, BAHD1, ENSG00000233170, KLHL8, RNF152, ENSG00000244479, PCDH9, MIB2, AL590609.3, AL590867.1, RABEP1, RFX5, LOC105370947, NOP56, GCC2, LOC105372165, TNF, C17orf114, SHH,
ENSG00000275839, LOC389602, ZBTB1, LINC02285, AC137630.3, ENSG00000237074, ATP6V1B2, RPL28, PCDH1, TNPO3, ENSG00000259308, C20orf203, LOC124905119, MRPL49, TLCD3A, FAM174B, MIR512-1, GHRHR, TRGV2, ENSG00000234261, CCDC27, JOSD1, SLA2, HNRNPA0, TLR1,
PLAGL2, TSC1, SLC10A4, GRK4, ENSG00000182814, ZNF189, ACP6, AC048341.2, MRPS6, LASP1, ZNF891, HRH1, AC139887.3, MMACHC, LINC00929, PPP1R36, C19orf73, GXYLT1, NIBAN1, APOBR, SIGLEC9, OSBP, PRKCI, FANCD2, PIGQ,
PRPF38B, PEBP1, LOC729998, BSX, ENSG00000265907, KCTD8, DGUOK-AS1, PLEKHH3, LINC01014, ITGB2, LINC00881, PLD6, CD300C, H2AC21, IQSEC2, RRP15, MIR6815, INTS8, PLAUR, CFAP97, HMX2, ENSG00000237854, CAPN8, LMF1, MIR548H2,
RNASEH2C, FMR1-AS1, SPOP, GREM1-AS1, ARHGAP27P1-BPTFP1-KPNA2P3, KLF2, SLC25A37, MTMR12, ENSG00000270252, ENSG00000235211, COX20, LRRC37A3, ENSG00000279743, AC004803.1, AC007566.1, LNPK, ENSG00000244641, SHOC1, CRLF3, C8orf76, SEC61B, UTS2R, LINC00838, LOC100418961, LINC00486,
AC078850.2, TRMT112, RNU4ATAC16P, RNU6-246P, ENSG00000240992, ENSG00000268267, LOC644169, GATA4, PEDS1, AC078789.1, SULF2, IFT70A, TRAV20, CRPPA, SNTB2, ENSG00000281873, ENSG00000258469, SLC25A11, C1orf50-AS1, DSG2, LINC01038, ENSG00000258465, HNF4A-AS1, ENSG00000215838, ENSG00000279148,
SNX20, TOM1, MARCOL, ENSG00000235319, ENSG00000228829, SCN4A, AL512791.1, NEURL2, GPANK1, ALKBH5, WDR90, ULK1, CHST2, SYN1, FAM168A, MIR140, ENSG00000231196, F11R, JAKMIP1-DT, KCNH4, RASAL1, ENSG00000268790, ITGA5, SPMIP3, ENSG00000239210,
ENSG00000253603, CBS, PEX5L, ENSG00000253125, DELE1, ARL11, LINC03140, GMEB2, EMC9, PRR7, BCRP2, ROCK1, FCGRT, PAFAH1B3, MIX23, ENSG00000276302, ATP6V1B1, ENSG00000233908, FOXP4-AS1, SSRP1, ENSG00000253677, LLPH, ENSG00000224032, AC012615.5, ENSG00000281162,
GTF2H5, SNRPF, C1orf216, CEP57, ALDH16A1, GAA, DHX38, LEO1, PRELID1, ZSCAN12, MRPL40, WDR89, ENSG00000253477, ENSG00000257921, TMEM150C, ENSG00000279126, PIAS3, PDK3, ENSG00000267314, ZCCHC2, ERBB2, BAZ1B, RAB11AP1, ZNF215, SNORD12C,
LY86, DYRK3-AS1, ENSG00000176243, LINC01635, AC087388.1, KCNMA1, ENSG00000250455, SLC27A3, CARD9, TENM1, AC062037.2, LGR5, ENSG00000264545, PLEKHG2, ZNF3, GBF1, ZNF264, PM20D2, THEM5, KCNK13, TRNT1, ZNF662, AC126773.3, ENSG00000280028, DGKD,
ENSG00000279144, KLF15, AC022498.1, NCR1, RPL10AP6, AC008280.3, CDK5, SPRED3, MIR3945HG, CST5, CCDC183, NR2F6, RBM19, TMT1B, IL23A, NTPCR, TMEM126B, USP42, MIR4290, SNAPC5, NRTN, COX11, AC026474.1, ZNNT1, GTF2F2,
CABLES1, ENSG00000273674, AC090360.1, AL589642.2, AC025162.2, FBXO38, KRTAP5-5, TAF5, SIGLEC17P, ENSG00000259577, TTC9C, NPM1P36, AC087664.1, SUCLA2, LINC02644, CD160, ENSG00000249129, RNU6-675P, RETREG2, SH3BP5, ENSG00000236818, TSPAN7, ENSG00000229020, ENSG00000279748, RNU6ATAC24P,
HLX-AS1, PDK1, GIPR, SNORD25, ZNF436, C8orf49, CAP2P1, SCLT1, RNF8, CNR2, ENSG00000229582, RNY4P24, PLIN1, RNU6-310P, ZNF551, AL359711.2, ENSG00000229661, OSBPL1A, ALG13, ETFBKMT, DDIT3, ENSG00000244717, INGX, LINC02997, ENSG00000270367,
IL12A, ENSG00000211678, OFD1, AC003101.2, ZFP28, SZT2, BIRC5, GIMAP1-GIMAP5, GRIN2C, SNORD49A, RNU6-821P, FAM171B, AC114730.1, HMGB1P35, BMPR1A, XPOT, ENSG00000261145, ZNF621, ENSG00000224220, N4BP1, C6orf89, ENSG00000249065, OTUD7A, AC006027.1, LOC124900183,
CT70, STARD9, RNU6-339P, AL121845.4, ENSG00000201533, SLF1, SIRT2, MRPL54, AC011495.3, ENSG00000259899, CRYZL1, LOC124900228, GLCE, LOC729732, PSMB10, ENSG00000217825, KCTD5, ENSG00000261485, AC114550.3, ATG5, OXER1, GRP, H2AC25, DRC7, AL391335.1,
ARHGEF28, ZNF136, ACOT12, LOC124900270, ENSG00000234192, CHST7, PHAF1, ENSG00000169075, SZRD1, USP17L24, SECISBP2, DGAT2L7P, RNVU1-4, HRH4, CAPRIN2, GSTM3, ENSG00000279118, RAB17-DT, HUWE1, ENSG00000223799, RNF115, LOC105375878, AL355810.1, ENSG00000231888, MIR1227,
FA2H, LOC105373888, PCBP4, ENSG00000279613, RPSAP70, MTO1, AL357052.1, REEP6, OR52K2, ECPAS, SYT17, ANKUB1, MAP2K5, ENSG00000225914, RNASE4, TTC8, SEC24B, ENSG00000232734, CCDC159, TM9SF2, HSPB7, KCTD21-AS1, RNU6-628P, AL133297.1, ENSG00000280734,
PSME2P3, FARP1, FAM225B, CEP152, RPS5P5, APOE, AP007216.2, SPESP1, TNFRSF1B, BRK1, FAT1, EIF3G, STARD8, EFNA5, FGD3, AL121782.1, H2AC17, LINC03002, MARCHF8, ENSG00000227663, MYO9B, ENSG00000231881, ENSG00000255356, HEXB, ENSG00000254791,
MIR3925, AL138767.1, RNU6-615P, ZNF684, SSH3, LEPROT, TNKS, KRABD4, AC008622.2, USP51, SLC9A1, SP9, OR9A4, UGT2B11-AS1, FAM13B, ENSG00000227706, ENSG00000279790, FOCAD, LOC100287498, USP36, SLC67A1, RASGRP3, LRRC8A, RBM24, AP003059.1,
PFKP, ECT2, RABGEF1, ENSG00000274272, SIX4, ENSG00000231296, SHC4, SLC8A2, PSMC3, CCDC91, SLC39A9, MAP3K21, ENSG00000270618, PAGE4P1, TYRO3, PRDM8, DDX46, HOMEZ, NDUFB10, GPR158, CHMP2B, ETV5, CCDC117, TNIP2, TMEM242,
BANP, BRI3, SRBD1, TF, MTMR9LP, MAG, PEX2, AC136618.1, ENSG00000237273, ENSG00000228173, ENSG00000279276, HGS, FSIP1, SCART1, ZNF692-DT, VSIR, LINC00870, PDXDC2P-NPIPB14P, EFCAB13, AL355497.2, TMOD1, SEPTIN12, ENSG00000233797, AC073651.1, AC004895.1,
ENSG00000255144, H2AC15, ZNF391, RNF14P3, PCCB, NCF4, SLC44A3, ENSG00000247844, ATP5PB, TPR, COP1, PAQR7, OR52Z1, ENSG00000213148, ENSG00000242162, NRSN2, MIR1243, ARHGAP11B-DT, ENSG00000254855, ENSG00000251161, KALRN, PHKG2, CCDC137, PAK6-AS1, ENSG00000280850,
UQCRB-AS1, S1PR2, AP002770.1, TLCD1, ENSG00000275630, RUVBL1, OTUD3, MIR942, RNU6-910P, PLCD3, MMP25, PDF, MICAL3, AC011462.2, BTAF1, AC097639.1, CATSPER2P1, APOF, TRDD3, PITX1-AS1, ENSG00000270344, AP000432.1, FH, ZBTB44, ENSG00000261612,
ENSG00000233018, LINC03033, MAT2B, TLDC2, LTC4S, DNAJC27, SEC62, TSPOAP1-AS1, BHLHE22-AS1, LOC645967, ENSG00000260861, ARHGEF2-AS1, ENSG00000279841, RNU4-28P, ENSG00000258142, ENSG00000251619, PAX8, DPPA4P2, B4GALT1, PSMG3, RNU6-1294P, OGG1, ZBTB49, LINC01751, AC067852.3,
FAM124B, TMEM30A-DT, DCP2, EHD1, CRELD1, LETMD1, RPE, NUTF2, ENSG00000255339, EBF2, TUBGCP4, FOXRED1, ENSG00000230952, AL589990.1, GNL3LP1, ZNF490, H2AC11, TBX18-AS1, TBC1D25, ENSG00000278200, TRIM9, RBM12B-DT, LIMS2, ZNF43, INSIG1,
ENSG00000279744, AL034428.1, DHRS1, DPP9, AJ009632.2, LINC01198, ULK2, AL683813.1, SLC9A7P1, CTDSPL2, ENSG00000250905, ENSG00000259316, HERPUD2, EPB41L4A, ENSG00000122872, ENSG00000239899, ELP1, ENSG00000239828, SLC26A7, SF3B5, SLCO5A1, HCFC2, P2RX4, ENSG00000228293, CYSTM1,
RYR3, RNPC3, PCED1B, LOC100421386, CDH3, APC, AC013451.2, SYNDIG1L, CAMKK2, ENSG00000279939, PPFIBP2, AC015631.1, DIMT1, CENPH, OTUD1, PRR19, ZNF26, ZNF835, ENSG00000260498, AC009630.2, AC055811.1, LYRM9, ENSG00000261130, TXNDC12, DMTN,
HSP90B1, P2RY13, ZNF470, CYP8B1, EIF1B, ENSG00000257878, INCENP, B3GNT2, TNFAIP3, ENSG00000252204, TDRD3, ENSG00000225513, AMPD2, AL445190.1, GHRL, ENSG00000229716, TRIM62, MIR4696, ENSG00000212051, AL162311.3, NDUFS6, GCC2-AS1, AC131254.2, ENSG00000268742, MIR602

Factor: CEBPA (CCAAT enhancer binding protein alpha)
